microRNA: hsa-miR-6734-5p
Species: Homo sapiens
Database: DIANA-TarBase v9

Targets supported by qCLASH (1):
MT-ND4
